Gene list: epidermal growth factor receptor signaling pathway (GO:0007173)
Species: Caenorhabditis elegans
Database: WormEnrichr library GO Biological Process GeneRIF
Set type: genes linked to the term through PubMed papers that mention both

Genes (21):
agef-1, arf-5, cdk-8, cdt-2, daf-16, dep-1, egl-1, erm-1, fat-1, let-23, let-60, lin-1, lin-12, lin-3, lin-39, pat-3, rab-7, sur-2, unc-101, vab-23, vav-1
